Organism: Homo sapiens
Source: Harmonizome dataset CCLE Cell Line Gene CNV Profiles
Set type: cell line
Association: gene-cell line associations by copy number variation of gene across cell lines
Measurement: copy number variation by microarray

High copy number (499):
TP63, GLIDR, FAM90A2P, FAM86B1, LOC100133267, DEFB130A, SMIM24, CACTIN, FZR1, TBXA2R, CACTIN-AS1, DOHH, GIPC3, TEKTIP1, HMG20B, MFSD12, PIP5K1C, MIR637, DAPK3, FAM86B2, SNORD37, EEF2, ZFR2, TJP3, MRPL54,
MATK, APBA3, RAX2, NMRK2, ATCAY, ZBTB7A, PIAS4, EFNA2, FAM174C, HCN2, POLRMT, RNF126, FGF22, BSG, FLJ42393, LPP-AS2, TLE6, ZNF555, ZNF554, SLC39A3, SGTA, THOP1, DIRAS1, ZNF556, ZNF57,
ZNF77, S1PR4, GNA15, TLE5, GNA11, TLE2, NCLN, TPRG1-AS2, TPRG1, NFIC, CELF5, MISP, PALM, GAMT, DAZAP1, REEP6, PCSK4, ADAMTSL5, PLK5, SF3A2, MIR1227, PLEKHJ1, AMH, MIR4321, C19orf25,
MBD3, MEX3D, JSRP1, OAZ1, PEAK3, APC2, UQCR11, GPC6, CLDN1, TMEM207, CLDN16, SH2D3A, TRIP10, GPR108, GTF2F1, SLC25A41, MIR3940, KHSRP, ACER1, CLPP, ALKBH7, PSPN, TUBB4A, TNFSF9, CD70,
TNFSF14, C3, SLC25A23, TIAM2, FGF7P3, CIRBP-AS1, CIRBP, GZMM, PRSS57, FSTL3, CDC34, C2CD4C, MUM1, FAHD2CP, SHC2, TINCR, SAFB2, SAFB, LSM7, LINGO3, SIRT6, CREB3L3, MAP2K2, PLPP2, MIER2,
ATP8B3, GADD45B, NDUFS7, LMNB2, TIMM13, P3H2, DOT1L, TMPRSS9, RPS15, SPPL2B, MIR944, CRB3, BTBD2, TCF3, LPP, ABHD17A, CSNK1G2-AS1, SCAMP4, ADAT3, NRTN, KLF16, ZNRF4, MICOS13, HSD11B1L, RPL36,
PRR22, DUS3L, LOC100128568, NDUFA11, VMAC, CAPS, RANBP3, LONP1, ARHGAP45, POLR2E, RFX2, GPX4, GRIN3B, TMEM259, WDR18, CNN2, MIR4745, ANKRD24, PLPPR3, PTBP1, MIR3187, CFD, ELANE, PRTN3, AZU1,
SBNO2, REXO1, LOC100288123, MIR1909, KISS1R, ORM1, FUT3, FUT5, FUT6, ATP5F1D, MIDN, CSNK1G2, PTPRS, CBARP, ACSBG2, STK11, EBI3, IZUMO4, AP3D1, MOB3A, ABCA7, ARID3A, R3HDM4, ONECUT3, VAV1,
MKNK2, TPGS1, MADCAM1, CIMAP1D, MLLT1, CATSPERD, CKAP5, ATG13, ZNF408, ARHGAP1, FSD1, TMIGD2, SHD, MPND, STAP2, YJU2, SH3GL1, CCL4, CCL3, CLEC4G, CD209, CLEC4GP1, CLEC4M, MIR4747, LOC100128573,
PEX11G, SAXO5, MED16, UHRF1, EVI5L, FLJ22184, LYPLA2P2, KDM4B, CTXN1, SNAPC2, TGFBR3L, TIMM44, MIR4746, UBXN6, CHAF1A, PLIN4, HDGFL2, DENND1C, LOC100506990, LRRC8E, MAP2K7, DPP9, DPP9-AS1, GNG7, FCER2,
PCP2, PET100, XAB2, CAMSAP3, ZNF358, MCOLN1, PNPLA6, CCL25, ELAVL1, FLJ25758, ADGRE4P, TICAM1, MIR7-3HG, MIR7-3, LRG1, F2, PLIN5, FEM1A, ARRDC5, PLIN3, DEFB109A, RETN, STXBP2, MCEMP1, TRAPPC5,
ARHGEF18, CERS4, FBN3, LOC649352, ADGRE1, SEMA6B, SLED1, ACSL1, MIR3945, LOC731424, STOX2, SYT15, GPRIN2, INSR, MBD3L5, MBD3L4, MBD3L3, MBD3L2, ADAMTS10, ZNF557, MARCHF2, HNRNPM, LOC728175, LINC01093, HELT,
KANK3, CASP3, CENPU, RPS28, MIR4999, ANGPTL4, RAB11B-AS1, RAB11B, ACTL9, MYO1F, ZNF414, PRAM1, TIPE1, MYDGF, CFAP97, SLC25A4, IRF2, MIR4748, TMED1, MIR199A1, C19orf38, NDUFA7, ZNF559-ZNF177, ZNF559, OR7E24,
ZNF177, ZNF699, OR7D4, ZNF266, OR7D2, MBD3L1, MUC16, ZNF558, ZNF317, ENPP6, OR2Z1, YIPF2, TIMM29, CARM1, OR7G1, OR7G3, OR1M1, OR7G2, ILF3-DT, SPMAP2, ZNF121, ZNF561-AS1, ZNF561, ZNF562, MIR1238,
ATG4D, MIR638, QTRT1, ILF3, SLC44A2, DNM2, ZNF812P, FBXL12, ZNF846, UBL5, PIN1, ZNF560, CDKN2D, KRI1, AP1M2, ZNF426, SMARCA4, SPC24, KEAP1, OR4F17, SHFL, RDH8, C3P1, COL5A3, CCDC159,
TMEM205, PLPPR2, RAB3D, SWSAP1, OLFM2, LDLR, ZNF490, S1PR5, SNORD105, SNORD105B, EIF3G, P2RY11, PPAN, ANGPTL6, PPAN-P2RY11, MIR4322, S1PR2, DNMT1, MRPL4, ICAM1, ICAM4, ICAM5, ACP5, ZNF653, ZNF627,
CNN1, PRKCSH, ECSIT, ODAD3, ELOF1, ELAVL3, RGL3, EPOR, RYR2, TSPAN16, FDX2, ZGLP1, RAVER1, USP17L3, MIR1181, CDC37, ZNF763, ZNF433, ZNF625, ZNF878, ZNF136, ZNF844, ZNF791, KANK2, ANGPTL8,
ZNF700, ZNF439, ZNF69, ICAM3, TYK2, CD320, YJU2B, MRI1, ZNF788P, ZNF20, ZNF625-ZNF20, ZNF441, ZNF833P, ZNF823, WDR83OS, FBXW9, WDR83, DHPS, MAN2B1, SNORD41, TRIR, TNPO2, GET3, LINC00550, DOCK6,
ZNF564, ZNF44, ZNF491, ZNF440, ATXN8OS, DNASE2, BEST2, HOOK2, LINC01002, IER2, STX10, LYL1, NACC1, TRMT1, ZNF563, ZNF442, SPAG11A, USP17L8, ZNF709, FARSA, GCDH, SYCE2, KLF1, MAST1, RTBDN,
CALR, LINC00348, RAD23A, GADD45GIP1, FAM66A, PRDX2, RNASEH2A, JUNB, PDE4A, FAM90A10, FAM90A7, ZNF799, DAND5, PRIMPOL, DEFB4A, ZNF443, CACNA1A, KLHL1, ERBB3, NFIX, MSI2, DEFB4B, FAM182B, DACH1

Low copy number (1060):
CAMKK1, VMO1, PSMB6, ENO3, INCA1, PLD2, P2RX1, CAMTA2, SLC52A1, MYBBP1A, GP1BA, C17orf107, GLTPD2, PFN1, KIF1C, MINK1, ATP2A3, SPNS2, ZNF232, RNF167, TM4SF5, CHRNE, ZNF594, GGT6, SLC25A11,
SPAG7, ARHGAP17, USP6, PLEC, ZMYND15, ARRB2, MAP2K1, NCBP3, PELP1, MED11, CXCL16, RHOBTB1, MTDH, ZFP3, ANKFY1, LOC100130950, UBE2G1, VPS13D, PHF7, CYB5D2, SAMD7, LRRC34, LOC100128164, SEC62, MYNN,
ACTRT3, GPR160, CLDN11, QTMAN, PRKCI, PHC3, SMTNL2, MAP3K5, LRRC31, TERC, MIR569, SLC2A2, EIF5A2, SPNS3, SKIL, FAM86HP, SRRM4, DBR1, SOX14, CLDN18, A4GNT, ZZEF1, LRRIQ4, GHSR, SLC7A14,
RPL22L1, NFATC2, PVT1, RNF7, GRK7, RASA2, TRIM42, PRR23B, MRAS, ESYT3, FOXL2NB, FOXL2, PRR23A, PISRT1, BPESC1, ADCY8, ATP1B3, ECT2, NCEH1, TNFSF10, TMEM212, PXYLP1, DIPK2A, XRN1, ATR,
PRR23C, MRPS22, PIK3CB, CEP70, NME9, ARMC8, COPB2, HERC2P3, SERPINB11, RBP1, RBP2, RAP2B, SLC33A1, CACNA2D4, SSR3, TIPARP-AS1, TIPARP, CCNL1, PA2G4P4, LINC00881, SLC9A9-AS1, SPSB4, PAQR9, LOC100507389, LOC100289361,
TRPC1, CHST2, ZNF696, MAFA, ZFP41, GLI4, SLC25A36, PTX3, GK5, FAIM, MFN1, GNB4, ZNF639, KCNMB3, MIR1204, NMNAT3, SLC44A5, MAGEF1, SLITRK3, LOC100507537, LINC02877, ARHGEF26, DHX36, ARHGEF26-AS1, PLCH1,
SRPRB, C3orf36, GPR149, RUVBL1, RAB7A, LOC653712, ACAD9, RPN1, LINC01565, SEC61A1, KCNAB1-AS2, SLC66A1LP, MCM2, TPRA1, LINC00880, LEKR1, PLS1, P2RY1, MLF1, SIAH2, ERICH6, WWTR1-AS1, TSC22D2, SERP1, EIF2A,
TM4SF18, TM4SF1, TM4SF4, GSDMD, NAPRT, MROH6, TOP1MT, HLTF, HLTF-AS1, GYG1, HPS3, CP, AGTR1, FRS2, LINC01014, ZMAT3, IL20RB, FLJ46066, MCCC1, B3GNT5, LAMP3, SNHG33, ATP11B, IGLL5, PFN2,
LOC646903, USP13, MRPL47, NDUFB5, PLSCR2, PLSCR4, DVL3, ABCF3, ABCC5-AS1, HTR3D, EIF2B5, HTR3E, ACKR4, UBA5, NPHP3, MIR1207, GFM1, LXN, TRH, TMCC1-DT, PLD1, ARL14, CAMK2N2, PSMD2, SNORD66,
EIF4G1, CHRD, THPO, C3orf80, SCARNA7, B3GALNT1, MIR15B, TRIM59, MIR16-2, SMC4, CLCN2, FAM131A, POLR2H, IFT80, MIR551B, EPHB3, ANKUB1, COMMD2, MIR3919, IL12A, EHHADH-AS1, C3orf70, GMPS, MIR548AQ, CDV3,
TF, BFSP2, MISO1, RYK, AMOTL2, ANAPC13, MIR4788, KY, CEP63, TNIK, CFAP92, DNAJB8-AS1, DNAJB8, LOC90246, GATA2, ABTB1, PODXL2, KBTBD12, SHOX2, KCNAB1-AS1, GP9, RAB43, CNBP, ISY1, ISY1-RAB43,
U2SURP, CLRN1, RHPN1, RHPN1-AS1, TTC14, CPA3, TIGD5, MSL2, MIR4789, LYPD2, SLURP1, THEM6, KCNMB2, CYP11B1, LY6E, CYP11B2, LY6S-AS1, LY6E-DT, LY6H, ACTL6A, PLOD2, ASTE1, ALG3, VWA5B2, MIR1224,
ABCC5, PARL, MAP6D1, HTR3C, DNAJC13, SOX2, PLSCR5, GPR171, AADACP1, WWTR1, ZIC4, ZIC1, KPNA4, SPTSSB, NMD3, TMCC1, OTOL1, MFSD1, SPATA16, EHHADH, MME, SI, SUCNR1, SLC35G2, NCK1,
RNF13, NUP210P1, TXNRD3, LINC00886, OR5H14, OR5AC2, OR5H1, RHO, H1-8, OR5H15, EFCC1, HMCES, COPG1, RHD, CCDC39, DCUN1D1, PYCR3, EEF1D, OR5H2, PDCD10, LRRC77P, OR5H6, OR5K1, OR5K4, CLDND1,
GPR15, OR5K2, ST3GAL6-AS1, ST3GAL6, PPP2R3A, VEPH1, MIR1206, ARC, GML, PSCA, LOC100288181, LY6K, MCF2L2, MIR1205, SNORA7B, MBD4, IFT122, IGSF10, AP2M1, PIK3R4, COL6A4P2, MIR1208, AADACL2, KLHL24, CLRN1-AS1,
ACP3, BCHE, RARRES1, GPR87, GOLIM4, ADGRB1, ECE2, SLCO2A1, RIOX2, MIR548I1, C3orf22, CHST13, KLF15, GABRR3, H1-10-AS1, H1-10, SERPINI2, ZBBX, CPB1, SERPINI1, OR5K3, CPOX, MICAL2, MIR5704, PLSCR1,
MIR5186, UNC13C, COL6A6, SNORA58, NPHP3-AS1, P2RY13, NSUN3, SENP2, OC90, VPS8, TOPBP1, MUC13, NRBP2, PUF60, PLXNA1, UROC1, ZXDC, CFAP100, CCDC166, LINC02878, MIR4664, SACK1H, ZNF707, MAPK15, ALDH1L1-AS1,
DNAJC19, PCOLCE2, WDR49, GPR20, TFDP2, LINC01300, LSP1P3, LINC00578, RPL32P3, NUDT16, LOC339874, NUDT16L2P, PLXND1, ATP2C1, MRPL3, MIR937, SCRIB, P2RY14, RNU6-71P, P2RY12, ZC3H3, LINC00977, FAM86JP, TMEM71, HPYR1,
LINC00879, ROPN1B, MBNL1-AS1, CRYBG3, ARL6, MIR5092, ALG1L1P, SNX4, HEG1, OSBPL11, EFCAB12, CHCHD6, EPPK1, MIR661, ALDH1L1-AS2, SLC41A3, MGLL, ZBTB38, FXR1, PEX5L, B3GALT2, DENND3, MIR5002, ZFAT-AS1, IQANK1,
TMEM41A, ZBTB11-AS1, PCNP, ARB2BP, PDCL3P4, TRMT10C, LINC00051, ZBTB11, ASAP1-IT1, MIR30D, MIR30B, UMPS, ZNF148, IMPG2, EEFSEC, CCDC14, ROPN1, ALDH1L1, SLC45A4, YEATS2, JRK, DZIP1L, SOX2-OT, KCNK9, ASAP1-IT2,
RPL24, CEP97, SENP7, HHLA1, ITGB5, SLC12A8, KLHL6, RSRC1, MYLK-AS1, LINC01192, PTP4A3, DCBLD2, GSDMC, ACAD11, NPHP3-ACAD11, MED12L, CDC50CP, NDRG1, MIR5194, LOC286094, NXPE3, DNAAF11, TGFBR3, KHDRBS3, TFG,
SHARPIN, MAF1, CYC1, WDR97, GPAA1, HSPBAP1, SLC49A4, LOC100129550, CD86, GOLGB1, IQCB1, CHRAC1, MIR650, TEX55, MIR4472-1, TBC1D23, TOMM70, LNP1, TMEM14EP, SCHIP1, HGH1, EXOSC4, GRINA, PARP10, SPATC1,
OPLAH, PARP14, DTX3L, PARP15, MIR198, ADGRB3, LRRC58, ILDR1, RABL3, NDUFB4, HGD, SLC15A2, STXBP5L, EAF2, NR1I2, MYLK, MROH1, CFAP91, COX17, MFAP3, TMEM45A, UPK1B, B4GALT4, IQCJ, SAP30L,
ZBED2, NECTIN3-AS1, CD200R1L, CCDC80, SLC35A5, TAGLN3, MIR567, C3orf52, SLC9C1, GCSAM, TMPRSS7, CD200R1, STAG1, GPR156, SCX, HSF1, BOP1, SLC52A2, CATSPERQ, FBXL6, SCRT1, DGAT1, MIR939, MIR1234, AADAC,
CCN4, HAND1, COL8A1, GTPBP8, RMP64, LINC00488, LINC01205, C3orf85, DPPA2, DPPA4, NIT2, NFKBIZ, MIR3141, HOXD4, HOXD1, HOXD3, MIR10B, HAGLR, KPNA1, WDR5B, FAM162A, MIX23, CSTA, CASR, ARGFX,
ZPLD1, POPDC2, FAM114A2, PLA1A, HCLS1, NECTIN3, PLCXD2, ABHD10, CPSF1, PDIA5, ZFAT, GAP43, PPP1R16A, GPT, ADCK5, LRRC24, LRRC14, C8orf82, RECQL4, SLC33A2, FOXH1, KIFC2, MIR3921, FNDC3B, DRD3,
TXNDC9, ZNF80, QTRT2, LYG1, C2orf15, LIPT1, MIR4796, IGSF11-AS1, LINC01116, MIR1246, GSK3B, PHF20L1, LOC152225, MIR1258, CFAP44-AS1, RAB6B, MTX2, HOXD8, HOXD9, HOXD-AS2, HOXD12, HOXD10, HOXD11, HNRNPA3, KCNAB1,
PARP9, ADCY5, HBEGF, FKBP7, CD80, TMEM39A, TIMMDC1, POGLUT1, ADPRH, CD96, CNOT8, PHLDB2, SLC39A4, BTLA, IRGM, VPS28, FAXDC2, MIR568, TIGIT, EIF5B, REV1, MITD1, MRPL30, LYG2, TSGA10,
SLA, AGO2, PCDHB2, TAF7, SLC25A2, PCDHB4, PCDHB6, PCDHB5, PCDHGB8P, PCDHB1, PCDHB18P, PCDHB19P, PCDHB14, PCDHB15, CHST10, PDCL3, CYRIB, CWC22, ADRB2, MIR4446, SPICE1, NAA50, USF3, TBL1XR1, SH3TC2,
AFAP1L1, MIR143, MIR145, EVX2, HOXD13, IL17B, ADAM5, LINC00636, MIR3128, NFE2L2, SLC4A9, IK, DND1, MIR3655, WDR55, NDUFA2, CD14, TMCO6, EIF4EBP3, APBB3, SLC35A4, SRA1, FSTL1, POLQ, RBM33,
IFT70A, PJVK, IFT70B, TTN-AS1, SIDT1, RBM45, FCHSD1, HDAC3, LOC100505658, RELL2, ARAP3, SLC9A9, IGIP, PURA, MROH5, RETNLB, PCDHB17P, GEMIN5, SCRN3, CIRSR, SP9, LINC01305, GPIHBP1, PDK1, VTRNA1-3,
VTRNA1-1, ZNF300, GPX3, ZNF300P1, ADAM3A, NEK11, LOC285629, RNF145, UBLCP1, KIF4B, PCDHB3, PCDHAC1, PCDHA12, PCDHA13, PCDHAC2, PCDHB16, LONRF2, NMS, UBE2E3, NUP35, NEUROD1, DNAJC10, FRZB, ZDHHC23, CSNK1A1,
CCDC191, CFAP44, ATP6V1A, SLC36A2, CD74, TCOF1, RPS14, ARSI, CAMK2A, TMEM108, GRPEL2, PCYOX1L, LNPK, MYOZ3, RBM22, LSM11, THG1L, C5orf52, HARS1, HARS2, ZMAT2, CCDC54, APBA1, EGFEM1P, LINC00882,
SNORA74A, SNHG4, AGPS, PLEKHA3, PRKRA, MRPL22, GTF2E1, ARHGEF37, HMGXB3, TIGD6, SLC26A2, PDE6A, TRAT1, PCDHB7, PCDHB8, CYSTM1, PFDN1, RMST, BBX, PIK3CA, CLINT1, ATOX1, ATG3, BOC, RAPGEF4-AS1,
VTRNA1-2, METTL8, TNIP1, SLC25A12, DLX2, DYNC1I2, CDCA7, CCDC69, GM2A, LINC00635, SPINK6, ECSCR, SPINK7, C5orf46, SPINK14, DCAF17, ARHGAP39, FBXO38, ZBED8, SLU7, MIR3142, PTTG1, C1QTNF2, ADRA1B, MIR146A,
MIR4437, FABP6, LOC285626, RPL31, SNORD89, CNOT11, RNF149, MIR5696, TBC1D8, HTR4, MAP3K13, ZBTB20-AS1, IGSF11, IL18RAP, MIR4772, IL33R, IL18R1, PCDHB13, PCDHB12, PCDHB11, TONSL, SLC36A1, CHRNA1, WIPF1, CDX1,
TMEM182, SLC67A2, SLC9A2, ANKHD1-EIF4EBP3, ANKHD1, CRACDL, SYNPO, DCTN4, SOX30, ADGRG7, HAVCR1, HAVCR2, TIMD4, PPP1R2B, SMIM3, GARIN3, MED7, LOC100130691, PDE11A, ARHGAP31, SPRY4, ST3GAL1, DIAPH1, GNPDA1, RNF14,
PCDH1, LOC729080, GPR155, OLA1, GORASP2, CD200, SPARC, TTN, SCGB3A2, STING1, MZB1, SLC23A1, PROB1, SPATA24, IL12B, GAD1, TTC1, CCNJL, LINC00226, PCDHB9, PCDHB10, ABI3BP, MBNL1, ATF2, LIPH,
MIR933, ATP5MC3, HHLA2, EFR3A, SPINK9, CHN1, ZSWIM2, CMSS1, FILIP1L, NDFIP1, SLC6A7, CARMN, MAP3K20-AS1, NDST1, MIR5197, LINC01106, CHEK2P2, GRIA1, PTK2, GABRA6, CIP2A, NIPAL4, FNDC9, DZIP3, PCDH12,
G3BP1, SAP30L-AS1, SP3, NUDCD2, CCNG1, NMUR2, DLX1, DNAJC18, C5orf58, ITK, GABRB2, LINC01124, SP5, MIR378E, PWWP2A, POU4F3, IL1R2, ZFTRAF1, MORC1, ASAP1, EPHA6, IFT57, HACD2, ITPRID2, NCKAP1,
RFX8, MYH15, MIR3134, MAP3K20, SEC22A, CD47, MATR3, FBLL1, MIR103A1, RARS1, MIR103B1, PANK3, ZNF623, NRG2, IQCJ-SCHIP1, CSF1R, PPARGC1B, DELE1, HMMR, SPINK1, METAP1D, CXXC5, ITGA6, NAALADL2-AS3, RGPD4,
FAM135B, MAP4K4, RGPD3, LOC285627, ITGA4, TCERG1, GPR151, PPP2R2B-IT1, LARS1, RBM27, IL1R1, DUSP19, MIR561, CBLB, PPP1R1C, IL36R, SPDL1, FAM171B, PDGFRB, KCTD16, CFAP210, PHOSPHO2, ARHGAP26-AS1, PPIG, YIPF5,
KLHL23, SSB, METTL5, PAIP2, PCDHGC3, PCDHGC4, PCDHGC5, STK32A, CYFIP2, ALCAM

Set: DB
disease: large cell lymphoma (Cell Line Ontology, CLO_0002709)
